abnormal aortic valve morphology
Mus musculus (genes given as human orthologs), Harmonizome dataset MPO Gene-Phenotype Associations

any structural anomaly of the valve between the left ventricle and the ascending aorta which prevents backflow into the left ventricle, and contains three cusps, the posterior (non-coronary), right anterior and left anterior cusps, attached to an outer fibrous ring (annulus) (Mammalian Phenotype Ontology, MP_0002747)

Link: http://www.informatics.jax.org/searches/Phat.cgi?id=MP:0002747
Set type: phenotype
Association: gene-phenotype associations from phenotyping studies of knockout mice
Measurement: association by various assays depending on phenotype

Genes (40):
ACKR3, ADAM17, ADAM19, CXCR4, DCTN5, EFNA1, EFNB2, EGFR, ELN, FOXC1, GATA4, GATA5, GJA1, HBEGF, HEY2, HOXA1, HOXA3, HRAS, HSPG2, IDUA, INVS, KL, KLF3, MGP, MUS81,
MYH10, NFATC1, NKX2-5, NOS3, NTF3, NTRK3, PHC1, PLCE1, PRDM1, SOS1, SPP1, TAB1, TGFB2, WRN, ZFPM2
